# velocardiofacial syndrome

Organism: Mus musculus
Source: Rat Genome Database disease ontology annotations
Evidence codes: IAGP association of genotype and phenotype; ISO sequence orthology

A chromosomal deletion disease that has material basis in da 1.5- to 3.0-Mb hemizygous deletion of chromosome 22q11.2 and that is characterized by variable developmental problems and schizoid features. Haploinsufficiency of the TBX1 gene in particular is responsible for most of the physical malformations.

Genes annotated directly (2):
- Comt (catechol-O-methyltransferase): ISO from ClinVar PMID:25741868
- Tbx1 (T-box 1): IAGP from MouseDO; ISO from OMIM; ISO PMID:15190012; 1 more

Genes annotated directly: IAGP from MouseDO (6):
Chrd, Crkl, Ednra, Mapk1, Prickle1, Trappc10

Identifier: DOID:12583
Synonyms: CHROMOSOME 22q11.2 DELETION SYNDROME; conotruncal anomaly face syndrome/velocardiofacial syndrome; deletion 22q11.2 syndrome; Shprintzen syndrome; Shprintzen VCF syndrome; VCFS
Parent terms: is a 22q11 Deletion Syndrome
